microRNA set: positive regulation of dendrite morphogenesis (GO:0050775)
Species: Mus musculus
Database: miEAA, GO Annotations indirect mature

microRNAs (111):
- mmu-miR-297b-3p
- mmu-miR-329-3p
- mmu-miR-466e-3p
- mmu-let-7b-5p
- mmu-miR-1b-5p
- mmu-miR-465c-5p
- mmu-miR-26a-5p
- mmu-miR-19a-3p
- mmu-miR-19b-3p
- mmu-miR-297b-5p
- mmu-miR-466n-3p
- mmu-miR-466p-3p
- mmu-miR-1198-5p
- mmu-miR-1894-3p
- mmu-miR-1199-5p
- mmu-miR-665-3p
- mmu-miR-466i-3p
- mmu-miR-382-5p
- mmu-miR-10b-5p
- mmu-miR-5125
- mmu-miR-466p-5p
- mmu-miR-541-5p
- mmu-miR-223-3p
- mmu-miR-543-3p
- mmu-miR-30e-5p
- mmu-miR-1192
- mmu-miR-431-5p
- mmu-miR-466k
- mmu-miR-1971
- mmu-miR-466b-3p
- mmu-miR-5135
- mmu-miR-669k-3p
- mmu-miR-132-3p
- mmu-miR-672-5p
- mmu-miR-425-5p
- mmu-miR-3072-3p
- mmu-miR-3089-5p
- mmu-miR-466a-3p
- mmu-miR-3572-3p
- mmu-miR-152-3p
- mmu-miR-124-3p
- mmu-miR-466m-3p
- mmu-miR-184-3p
- mmu-miR-467f
- mmu-miR-31-5p
- mmu-miR-466e-5p
- mmu-miR-7068-3p
- mmu-miR-7b-5p
- mmu-miR-467g
- mmu-miR-139-5p
- mmu-miR-674-5p
- mmu-miR-669m-3p
- mmu-miR-7023-3p
- mmu-miR-362-3p
- mmu-miR-465b-5p
- mmu-miR-3473d
- mmu-miR-804
- mmu-miR-669h-3p
- mmu-miR-669e-5p
- mmu-miR-1195
- mmu-miR-181a-5p
- mmu-miR-148a-3p
- mmu-miR-9-5p
- mmu-miR-466q
- mmu-miR-694
- mmu-miR-673-5p
- mmu-miR-190a-5p
- mmu-miR-3082-5p
- mmu-miR-495-3p
- mmu-miR-146a-5p
- mmu-miR-1187
- mmu-miR-539-5p
- mmu-miR-466d-3p
- mmu-miR-148b-3p
- mmu-miR-466c-3p
- mmu-miR-466l-5p
- mmu-miR-1843b-5p
- mmu-miR-669f-3p
- mmu-miR-717
- mmu-miR-706
- mmu-miR-27a-3p
- mmu-miR-27b-3p
- mmu-miR-764-3p
- mmu-miR-10a-5p
- mmu-miR-3097-3p
- mmu-miR-340-5p
- mmu-miR-1981-5p
- mmu-miR-1960
- mmu-miR-3110-5p
- mmu-miR-34b-5p
- mmu-miR-466d-5p
- mmu-miR-344b-3p
- mmu-miR-15a-5p
- mmu-miR-466o-3p
- mmu-miR-1912-3p
- mmu-miR-759
- mmu-miR-297c-5p
- mmu-miR-3473c
- mmu-miR-466a-5p
- mmu-miR-466f-3p
- mmu-miR-466i-5p
- mmu-miR-325-3p
- mmu-miR-872-5p
- mmu-miR-511-3p
- mmu-miR-465a-5p
- mmu-miR-137-3p
- mmu-miR-7018-3p
- mmu-miR-669c-3p
- mmu-miR-297a-5p
- mmu-miR-3108-5p
- mmu-miR-149-5p
